Organism: Mus musculus
Source: MSigDB 2026.2.Mm, Mammalian Phenotype Ontology

Members (6):
- Cald1 (caldesmon 1)
- Cavin1 (caveolae associated 1)
- Htr3a (5-hydroxytryptamine (serotonin) receptor 3A)
- Slc3a1 (solute carrier family 3, member 1)
- Slc7a9 (solute carrier family 7 (cationic amino acid transporter, y+ system), member 9)
- Upk1a (uroplakin 1A)

Gene set: MP_ABNORMAL_URINARY_BLADDER_WEIGHT
anomaly in the average weight of the distensible musculomembranous organ that serves to collect and store urine excreted by the kidneys compared to controls
Exact source: MP:0011798
